Organism: Rattus norvegicus
Source: Gene Ontology annotations
Aspect: biological process
Evidence codes: IDA direct assay; IEA electronic annotation; IMP mutant phenotype; ISO sequence orthology; ISS sequence or structural similarity; NAS non-traceable author statement

Genes annotated directly (8):
- Ubash3b (ubiquitin associated and SH3 domain containing, B): involved in, IEA; ISO
- Mtor (mechanistic target of rapamycin kinase): involved in, ISS; ISO
- Zbtb7a (zinc finger and BTB domain containing 7A): involved in, IDA PMID:10477728
- Prxl2a (peroxiredoxin like 2A): involved in, ISO
- Tfe3 (transcription factor binding to IGHM enhancer 3): acts upstream of or within, ISO | involved in, IEA
- Adam10 (ADAM metallopeptidase domain 10): involved in, NAS PMID:10423016
- Cebpb (CCAAT/enhancer binding protein beta): involved in, ISS; IEA; ISO
- Esrra (estrogen related receptor, alpha): involved in, IMP PMID:12193582

Genes annotated directly: acts upstream of or within, ISO (9):
Apc, Ctnnb1, Fgfr3, Fshb, Fshr, Mitf, Rassf2, Tnf, Tnfsf11

Further genes annotated to more specific terms (69):
Gpr55, Coro1c, Fos, Inpp5d, Tmem178a, Ocstamp, Slc9b2, Nf1, Tm4sf19, Rptor, Eeig1, Pias3, Tjp2, Klf10, Traf6, Calca, Fstl3, Erfe, Creb1, Ppp3ca, Ppargc1b, Nedd9, Rab44, Gpr68, Il17a,
Tob2, Gsk3b, Pou4f2, Cldn18, Pou4f1, Csf1r, Il12b, Dlk1, Pirb, Lrrc17, Mafb, Il23a, Csf1, Tmem64, Tnfaip6, Ccr1, Ccl5, Trem2, Pilrb1, Il4, Clec2d, Pik3r1, Ninj1, Fbn1, Ca2,
Ccl9, Sfrp1, Inpp4b, Tnfrsf11a, Fbxw7, LOC120098270, Lilrb4, Ccl3, Gnas, Tnfrsf11b, Stac2, Gpr137b, Ceacam1, Il20, Ifnb1, Notch2, Asxl2, Tyrobp, Ifng

GO term: regulation of osteoclast differentiation
Any process that modulates the frequency, rate or extent of osteoclast differentiation.
Identifier: GO:0045670
Parent terms: is a regulation of myeloid leukocyte differentiation
Regulates: regulates osteoclast differentiation
Child terms with annotated genes: negative regulation of osteoclast differentiation (34); positive regulation of osteoclast differentiation (42)
